# dystocia

Organism: Mus musculus
Source: Mouse Genome Informatics, Mammalian Phenotype annotations of single-gene genotypes

slow or difficult delivery of offspring and/or placenta

Genes whose perturbation gives this phenotype (9):
- Nrk (Nik related kinase): Nrk<tm1Mkom>/Nrk<tm1Mkom> PMID:21715335
- Setd3 (SET domain containing 3): Setd3<tm1.1(NCOM)Mfgc>/Setd3<tm1.1(NCOM)Mfgc> PMID:30626964
- spcy: spcy/spcy
- Tcf23 (transcription factor 23): Tcf23<em1Hoi>/Tcf23<em1Hoi> PMID:39014976
- Rln1 (relaxin 1): Rln1<tm1Wint>/Rln1<tm1Wint> PMID:9886856
- Mir505 (microRNA 505): Mir505<em1Xhj>/Mir505<em1Xhj> PMID:30557853
- Gab3 (growth factor receptor bound protein 2-associated protein 3): Gab3<em1Khoe>/Gab3<em1Khoe> PMID:31375526; Gab3<m1Khoe>/Gab3<m1Khoe> PMID:31375526
- Kpna1 (karyopherin subunit alpha 1): Kpna1<tm1.2Yyo>/Kpna1<tm1.2Yyo> PMID:21371262
- B4galt1 (UDP-Gal:betaGlcNAc beta 1,4- galactosyltransferase, polypeptide 1): B4galt1<tm1Shur>/B4galt1<tm1Shur> PMID:9013935

Identifier: MP:0004514
Parent terms: is a abnormal parturition
